# positive regulation of cell proliferation by VEGF-activated platelet derived growth factor receptor signaling pathway (GO:0038091)

Organism: Homo sapiens
Source: miEAA, GO Annotations indirect mature

microRNAs (185):
hsa-let-7b-5p, hsa-miR-1-3p, hsa-miR-1-5p, hsa-miR-101-3p, hsa-miR-101-5p, hsa-miR-105-5p, hsa-miR-106a-5p, hsa-miR-106b-5p, hsa-miR-107, hsa-miR-1233-5p, hsa-miR-1252-3p, hsa-miR-125a-3p, hsa-miR-125a-5p, hsa-miR-126-3p, hsa-miR-126-5p, hsa-miR-1273h-5p, hsa-miR-1277-5p, hsa-miR-129-5p, hsa-miR-1293, hsa-miR-130a-3p, hsa-miR-130b-3p, hsa-miR-133a-3p, hsa-miR-134-5p, hsa-miR-139-3p, hsa-miR-140-5p,
hsa-miR-141-5p, hsa-miR-143-3p, hsa-miR-145-5p, hsa-miR-146b-5p, hsa-miR-147a, hsa-miR-149-3p, hsa-miR-150-5p, hsa-miR-15a-5p, hsa-miR-15b-5p, hsa-miR-16-1-3p, hsa-miR-16-5p, hsa-miR-17-5p, hsa-miR-181a-5p, hsa-miR-1827, hsa-miR-185-5p, hsa-miR-186-5p, hsa-miR-1910-3p, hsa-miR-195-5p, hsa-miR-199a-3p, hsa-miR-199a-5p, hsa-miR-200b-3p, hsa-miR-200c-3p, hsa-miR-203a-3p, hsa-miR-205-3p, hsa-miR-205-5p,
hsa-miR-206, hsa-miR-20a-5p, hsa-miR-20b-5p, hsa-miR-21-5p, hsa-miR-218-5p, hsa-miR-224-5p, hsa-miR-2276-3p, hsa-miR-24-3p, hsa-miR-26b-5p, hsa-miR-296-5p, hsa-miR-297, hsa-miR-298, hsa-miR-299-3p, hsa-miR-29a-3p, hsa-miR-29b-3p, hsa-miR-29c-3p, hsa-miR-302d-3p, hsa-miR-30b-3p, hsa-miR-30b-5p, hsa-miR-3126-5p, hsa-miR-3153, hsa-miR-3163, hsa-miR-320a-3p, hsa-miR-329-3p, hsa-miR-330-3p,
hsa-miR-335-5p, hsa-miR-34a-5p, hsa-miR-34b-3p, hsa-miR-34c-5p, hsa-miR-361-5p, hsa-miR-3612, hsa-miR-362-3p, hsa-miR-363-5p, hsa-miR-3646, hsa-miR-3662, hsa-miR-3689a-3p, hsa-miR-3689b-3p, hsa-miR-3689c, hsa-miR-369-3p, hsa-miR-372-3p, hsa-miR-373-3p, hsa-miR-374a-5p, hsa-miR-374b-3p, hsa-miR-374b-5p, hsa-miR-378a-3p, hsa-miR-383-5p, hsa-miR-3924, hsa-miR-3941, hsa-miR-410-3p, hsa-miR-423-3p,
hsa-miR-424-5p, hsa-miR-4263, hsa-miR-429, hsa-miR-4483, hsa-miR-4497, hsa-miR-451b, hsa-miR-4524a-5p, hsa-miR-4524b-5p, hsa-miR-455-3p, hsa-miR-4668-5p, hsa-miR-4719, hsa-miR-4728-5p, hsa-miR-4735-5p, hsa-miR-4772-3p, hsa-miR-4789-5p, hsa-miR-483-5p, hsa-miR-495-3p, hsa-miR-497-5p, hsa-miR-503-5p, hsa-miR-504-5p, hsa-miR-5193, hsa-miR-520g-3p, hsa-miR-520h, hsa-miR-544a, hsa-miR-548ae-3p,
hsa-miR-548ah-3p, hsa-miR-548aj-3p, hsa-miR-548am-3p, hsa-miR-548aq-3p, hsa-miR-548j-3p, hsa-miR-548x-3p, hsa-miR-5582-3p, hsa-miR-567, hsa-miR-568, hsa-miR-5682, hsa-miR-5688, hsa-miR-5692a, hsa-miR-5692b, hsa-miR-5692c, hsa-miR-5694, hsa-miR-576-5p, hsa-miR-598-5p, hsa-miR-603, hsa-miR-628-5p, hsa-miR-630, hsa-miR-646, hsa-miR-650, hsa-miR-6511a-5p, hsa-miR-660-3p, hsa-miR-670-5p,
hsa-miR-6733-5p, hsa-miR-6739-5p, hsa-miR-6745, hsa-miR-6746-5p, hsa-miR-6748-5p, hsa-miR-6756-5p, hsa-miR-6759-5p, hsa-miR-6766-5p, hsa-miR-6769a-5p, hsa-miR-6769b-5p, hsa-miR-6778-5p, hsa-miR-6779-5p, hsa-miR-6780a-5p, hsa-miR-6785-5p, hsa-miR-6793-5p, hsa-miR-6799-5p, hsa-miR-6838-5p, hsa-miR-6870-3p, hsa-miR-6871-3p, hsa-miR-6873-5p, hsa-miR-6875-5p, hsa-miR-6883-5p, hsa-miR-6885-3p, hsa-miR-7-1-3p, hsa-miR-7-2-3p,
hsa-miR-7106-5p, hsa-miR-718, hsa-miR-767-5p, hsa-miR-7853-5p, hsa-miR-8075, hsa-miR-8485, hsa-miR-9-5p, hsa-miR-93-5p, hsa-miR-942-3p, hsa-miR-95-5p
